Organism: Macaca mulatta
Source: Gene Ontology annotations
Aspect: biological process
Evidence codes: IEA electronic annotation

Genes annotated directly (2):
- EIF5A2 (eukaryotic translation initiation factor 5A2): involved in, IEA
- USP16 (ubiquitin specific peptidase 16): involved in, IEA

Further genes annotated to more specific terms (1):
- SMYD5 (SMYD family member 5)

GO term: positive regulation of translational elongation
Any process that activates or increases the frequency, rate or extent of translational elongation.
Identifier: GO:0045901
Synonyms: up regulation of translational elongation; up-regulation of translational elongation; upregulation of translational elongation
Parent terms: is a regulation of translational elongation; is a positive regulation of translation
Regulates: positively regulates translational elongation
Child terms with annotated genes: positive regulation of cytoplasmic translational elongation (1)
